GO term: neutrophil mediated immunity
Species: Gallus gallus
Database: Gene Ontology annotations
Description: Any process involved in the carrying out of an immune response by a neutrophil.
Identifier: GO:0002446
Parent terms: is a myeloid leukocyte mediated immunity
Child terms with annotated genes: neutrophil degranulation (1); neutrophil mediated cytotoxicity (1)
Aspect: biological process
Evidence codes: IEA electronic annotation; ISS sequence or structural similarity

Genes annotated directly (1):
- SLC11A1 (solute carrier family 11 member 1): involved in, ISS

Genes annotated directly: involved in, IEA (4):
- IRAK4 (interleukin 1 receptor associated kinase 4)
- KMT2E (lysine methyltransferase 2E)
- JAGN1 (jagunal homolog 1)
- CARD9 (caspase recruitment domain family member 9)

Further genes annotated to more specific terms (2):
- VAMP7 (vesicle associated membrane protein 7)
- PCYOX1L (prenylcysteine oxidase 1 like)
